Organism: Homo sapiens
Source: ChEA3 tissue library, urinary
Content: genes co-expressed with the factor in samples of this tissue

Co-expressed genes (300):
L1TD1, C1orf94, SOX2, LIN28A, GET1P1, OTX2, CNMD, FGFBP3, RP11-640N20.6, USP44, CENPVL1, RP11-141O19.1, POLR3G, DNMT3B, HES3, NLGN4X, HTR1A, LRRN1, DAZL, RP11-486M3.3, TRIM71, CFAP95, CRIPTO, OPTC, VRTN,
PTPRZ1, CYP2A13, CUZD1, ZFP42, GARIN1B, RP5-1155K23.4, TERF1, ANOS1, SEPHS1, KRTAP13-4, SYNDIG1L, RP11-547M24.1, GYG2, RP11-320A16.1, FAM131B, DPPA5, HAPLN4, HNRNPA1, POU5F1, CCDC63, GABRA5, GABRB3, NR6A1, GUCA1A, AASS,
RND2, ZSCAN10, PMEL, SLC7A3, UGP2, RIT2, RP11-277E18.2, LRAT, NANOGP8, NKAIN1, CACNG7, IGSF1, GPR19, AP1S2, GPC4, SYT6, UCMA, HSP90AB1, NAP1L3, DPPA4, HLA-DPA3, PROKR1, CRYBA4, APELA, TUNAR,
STK26, CAMKV, TMEM151B, RP11-359E7.3, LHFPL1, C13orf42, CRYGEP, GPR176, ECEL1P2, PHC1, CRABP1, NLN, CTD-2561J22.3, RPL39L, FOXA3, CHGA, GPR139, OR52A1, CCKBR, CST11, RP11-350D17.3, SALL2, CCDC172, MTA3, CPNE9,
CHRNA9, ZIC3, C19orf84, CYP26A1, MSANTD3-TMEFF1, MEGF10, PDYN, GH2, TMEM132B, GRID2, PLA2G3, NKX1-2, EIF4E1B, PRDM14, HCN4, GPM6B, BNIP3P9, PKIB, CTPS2, VAT1L, ADD2, TAFA4, SLC27A6, FOXH1, SPATA31A6,
IDO1, PCYT1B, ECEL1P1, HSPE1-MOB4, C5orf47, GLS2, RIMS3, RP11-240B13.2, HTR3A, SLC2A3, ATP1A2, SINHCAF, PPM1J, PLAAT5, OR52N2, GLT1D1, TNFSF11, RAD1P2, RPL7P20, GTF2E1, PSIP1, GRPR, CTD-2195M15.1, RMI2, CCDC177,
CTD-2537I9.19, CENPH, CYP2S1, SEPTIN3, ETV3L, VN1R46P, CCNG1, AKAP14, LRRK1, RP11-554D14.2, CDX4, SLC16A1, NELL2, PABPC1L2B, GDPD2, NAP1L2, VASH2, BUB1B, RP11-114H24.2, IGF2BP3, MSH2, KIF5A, TENT5B, TMEM121B, AGPAT5,
UNC5D, RP3-365I19.2, SET, CALN1, LRRC37A12P, RAB39B, RP11-478C6.5, NANOGP2, SLC25A3P1, CDCA7L, GJA1, DPYSL3, FNDC7, EIF2AK4, ZDHHC22, ANO10, CCNB1IP1, M1AP, RNASEH1P1, FKBP1B, RLN3, ZNF649, IGLON5, CATSPER4, RAB3C,
MAGEB1, WNT8A, OR7E5P, IGSF21, DPPA3, CD24, HHLA1, PSAT1, TRAPPC13P1, MOB4, ACTN3, PPP1CC, JPH4, LRIG1, DEPDC1B, CA11, GLT6D1, MAGEB3, ZIC2, PDZD4, CEBPZ, PTPN5, GFY, NUDT10, TSGA10IP,
FZD7, NCAN, ZC4H2, KLHL7, SALL4, RP11-78F17.3, CCNJ, CRYGB, INPP5F, PCDHA11, TESMIN, NUDT11, WDHD1, LTA4H, FAM90A28P, MSX2P1, AZGP1P2, NPM1, PROKR2, PLP1, LONRF1, RP11-359H3.1, OLFM2, IGFBPL1, TMEM132D,
TRIM36, HAUS1, LCN9, SFRP1, AC084121.17, NUP54, RBPMS2, PAICSP7, TEX13B, DLGAP5, MAGEB17, SCG3, ZNF589, CNTNAP2, BCAT1, VRK1, NFE2L3, SOX3, PRB3, CLDN6, CNKSR2, PPIAP14, CTD-2207O23.12, FAM86C2P, GALNTL5,
TAFA3, RLN2, NPIPA2, RRAS2, ACAT2, NDUFAF7, NUDCD1, KIF5C, KLHL23, ADAMTS19, CCNB2, ENOPH1, PAPSS1, AC018641.7, COPG2, SCGB3A2, TULP1, CACNG5, HAUS4, SIRT1, LINGO2, AKIRIN1, FOXI3, ABHD12B, RTN4IP1

Transcription factor: FEZF1 (FEZ family zinc finger 1)
